# sphingomyelin transfer activity

Organism: Mus musculus
Source: Gene Ontology annotations
Aspect: molecular function
Evidence codes: IDA direct assay; IEA electronic annotation; IMP mutant phenotype; ISO sequence orthology; ISS sequence or structural similarity

Removes a sphingomyelin from the outer leaflet of a donor membrane, transports it through the aqueous phase while protected in a hydrophobic pocket, and brings it to the outer leaflet of an acceptor membrane.

Genes annotated directly (3):
- Tmem63b (transmembrane protein 63b): enables, IDA PMID:39424995
- Pitpnb (phosphatidylinositol transfer protein, beta): enables, ISS
- Pltp (phospholipid transfer protein): enables, IMP PMID:10079112; IEA; ISO

Identifier: GO:0140338
Synonyms: sphingomyelin carrier activity
Parent terms: is a phospholipid transfer activity; is a sphingolipid transfer activity
